microRNA set: regulation of hepatocyte proliferation
Species: Homo sapiens
Database: miEAA, miRPathDB GO Biological process mature

microRNAs (3):
hsa-miR-125b-5p, hsa-miR-128-1-5p, hsa-miR-320c
